# nicotine dependence

Organism: Homo sapiens
Source: Harmonizome dataset GWASdb SNP-Disease Associations
Set type: disease
Association: gene-disease associations by manual GWAS curation
Measurement: genetic association by data aggregation from genome-wide association and other genetic association studies

Genes (542):
CHRNA3, CHRNA5, HYKK, CHRNB4, IREB2, FTO, PSMA4, ADAMTS7, LOC646938, MORF4L1, ATP2A1, SH2B1, FLJ45872, RBFOX1, MTCH2, RAB4B, PDE1C, EGLN2, CHRNB3, BDNF, BDNF-AS, SYNPO2, ARHGAP10, UNC79, EVL,
DNAH11, LOC146513, VIRMA, WDR11, SPON1, PKNOX2, BBX, MALRD1, RAB3B, BACH2, LINC00158, AUTS2, SPMIP3, CSF2RB, CADM1, NPHP4, SDK1, LAMA3, CTBP2, NRXN1, STK33, CLSTN2, GRM3, CRADD, RET,
NELL1, CA10, ZHX2, RAPGEF1, MYOM1, OR1L6, CASC15, NRXN3, PLEKHG1, CACNA2D3, RGS6, MALT1, KIAA0040, KRT3, SYTL3, CELF2, TNRC6A, GALNT13, RIC3, ARPP21, COL23A1, HIVEP1, TMEM132D, FAXC, ZNF827,
NPC1, NALCN, FSTL1, FAIM2, PARD3, TJP1, LARGE1, KCNIP1, CNTNAP2, MYBL2, NEIL2, WDR64, ENPP6, PARD3B, NOX5, PRAG1, CYP2B6, SNRPA, HSP90AA1, BHLHE40, FAM186A, KCND2, CACNA2D4, HEATR1, SEC16B,
MYH14, MTR, MYO1E, NEGR1, LINC00479, NRDC, RANBP17, ZNF597, MRPS21, SP140L, CYP2A6, LOC339568, CALCR, NBAS, DNMT3B, PTPRJ, FAT1, ENDOD1, SLC25A48, SYT6, TRPC5, ZNF93, ATXN2L, CABLES1, CTNNA3,
CSMD1, SEMA3E, PARP1, SLC1A2, GRIA1, MAVS, H3-3A, CAMKK1, ACTN1, GLIS3, ZNF239, ITGA9, KCNN3, RERG, CCDC178, TBC1D22A, MSMB, PLCXD3, DDX5, ADCY3, STARD13, TUB, BIRC5, SLC24A4, AKR1C4,
ENPP1, STK32A, ULK4, KHDRBS3, CNPY1, KCNJ6, IL36RN, FNDC3B, SEPTIN9, MOV10L1, CYP2B7P, MAPKAP1, ADGRL3, CNGA3, CRACR2A, JPH3, USP42, EPHB1, SMOC1, WWOX, PPP3CB, PDE10A, PLCL1, CD86, RDH12,
SVOPL, DCLRE1A, NOS1, AGPAT5, DNM3, CDH13, FSD1L, LASP1, WIPF3, TMPRSS3, TMEM63C, ACP3, ARAP3, POU2F3, FRMPD2, RYR3, CACNB2, DOK6, OLFML1, PSMD9, AIFM3, TTN, TUT4, PBX2, FHIT,
HPSE2, PGM2L1, DCP1B, NR3C2, FYB1, FLJ46010, ARHGAP44, MGAM, PCDH15, SSBP3, SFMBT2, KLHL2, C1orf167, NTM, SEMA5A, DHX29, MYPN, MSI2, TFB2M, FBXO7, ABTB3, CPT1A, NBEA, JAKMIP1, KLHL29,
ASTN2, DLGAP2, TPO, LAMC1, TTC39C, EHBP1, TBC1D2B, XYLT1, KCNC2, VPS13A, NCALD, NPTXR, NRP2, CSTPP1, TOX3, TM4SF1, NPAS3, PRDM12, AHSA1, GALNT2, LUZP2, MTREX, KCTD16, AGBL1, ITPR2,
NKAIN2, GPC6, SUFU, ATR, KIF6, SYNPR, TBXAS1, DOCK8, NCAM1, MINDY4, PLEKHA7, CACNG2, PEPD, GRIN2B, TAFA5, ZNF850, UCHL3, ENTPD1, PRDM1, TRPM7, EFNA5, PTK2B, STK32B, TBC1D32, AGXT2,
KCNQ1, MICAL2, ALK, MASP1, MACO1, TRPC7, FNBP1L, MCPH1, PCSK5, GRM8, YAF2, DLGAP1, PLEKHA5, ME3, SIL1, DPF3, RYR2, RBM20, IRAG2, PLCB1, TRIM24, ARHGAP18, ENAH, SIRPG, SKAP1,
PDZRN4, REEP1, CAMK1D, RNF144A, UBA6, CSNK1G3, MSRA, GUCA1C, RNF217, TRIM9, GPC5, TNFAIP8, IL2RA, GRB14, POSTN, CABCOCO1, HECW1, TEK, PDE4B, MYRIP, SLC22A5, RORB, TCF7L1, TMTC4, GAS7,
CLIC5, CNGB3, CDH23, TUBGCP3, SLC2A13, CTNNA2, CDKAL1, SRFBP1, SLC28A3, LOC728755, ADAM12, RCAN2, SOX5, DISC1, GRIK2, TPST2, MED25, VWA3B, UPP1, AK4, FBXL17, CIMIP1, SCARA3, ITIH5, MCUB,
KCNMA1, LEMD2, OR51B5, ATL2, NIPA2, GALNTL6, USH2A, NTRK2, OPCML, DGKI, PPP4R2, GRIN2A, ZFPM2, POLR1B, HK2, PLBD1, LOC100132735, CWC27, LRRC8C, SLC9A9, NEK7, CDH12, CRYL1, FGD5, PTPRN2,
AK5, UBASH3B, CNTN4, FREM1, GP6, GRID2, LRRK1, CDH10, FDX1, GLP2R, FRRS1L, DSCAM, GLRX3, ATP8A2, RSAD2, WFDC1, RUNX1, ARHGAP15, CHODL, GLI3, IMMT, ST18, SLCO3A1, SMYD5, CDCA7L,
COL4A1, ACAN, CELSR1, BICC1, ZNF385D, PRKG1, CTNND2, OR8D1, TCERG1L, GRID1, CADPS, ENOX1, UST, CARD6, PDE4D, ARL8A, GRM6, DLG2, PLB1, GCA, COL13A1, ERBB4, GRIP2, PRKCB, RPH3AL,
SGSM1, EPB41L4B, UNC13C, CACNA1D, HS6ST3, PTGES, SRGAP3, ARVCF, SIRPD, ELF5, SLC6A6, FRMD4A, GRM7, NDUFA12, KDM4C, PLD5, SEMA3A, ZBTB16, RPTOR, CACNA1C, CXADR, PRKN, ATG7, ASIC2, CCBE1,
BTRC, RASGRF2, CHN2, ARHGEF10, PRRC2A, PRUNE2, CHD7, SMYD3, BCL9, BAG6, PTPRD, CDH4, ADAMTS17, PTPRB, SGCD, ODAD2, PBX1, HS3ST4, ADGRF5, FRMD4B, DYNC1I2, PDGFRL, PPFIBP2, RPS6KA2, KCNAB1,
GRIK4, MYOM2, LHFPL3, GABRB3, LRP1B, CNTN6, FGF1, PRKCH, ANGPT2, CACNA2D1, ATRNL1, MLLT3, MAGI2, PRKAG2, GMDS, TTLL11, DCLK1, ADGRL2, ZBTB44, SLC12A8, GDAP1, PRKCE, ZHX3, ABAT, ATG14,
OSBPL1A, IMPACT, XKR4, GRM5, MAST2, ESRRG, LPP, LINGO2, RELN, TENM4, PPP2R5C, CHST11, PBRM1, GRIA3, SLC45A2, ZNF292, SLC25A13, RIMBP2, KIF11, NLRP5, CEP120, ANKS1B, PID1, MAP1A, RBMS3,
SDK2, PCNX2, RAP1GAP2, VWC2, ABTB2, NINJ2, COL15A1, LTBP1, SAMD4A, TOX, COL26A1, ANK3, EPHB2, CREB5, SYNE2, ITPRID1, TENM2

Link: http://jjwanglab.org/gwasdb/gwasdb2/gwasdb2/go_trait/DOID:0050742
